HP_ABNORMAL_CIRCULATING_FATTY_ACYLCARNITINE_CONCENTRATION
Homo sapiens, MSigDB 2026.2.Hs, Human Phenotype Ontology

Abnormal circulating fatty acylcarnitine concentration. Any deviation from the normal concentration of fatty acylcarnitine in the blood circulation. []

Exact source: HP:0012071

Members (31):
- ABCD4 (ATP binding cassette subfamily D member 4)
- ACAD8 (acyl-CoA dehydrogenase family member 8)
- ACAD9 (acyl-CoA dehydrogenase family member 9)
- ACADS (acyl-CoA dehydrogenase short chain)
- ACADSB (acyl-CoA dehydrogenase short/branched chain)
- ATAD1 (ATPase family AAA domain containing 1)
- COX16 (cytochrome c oxidase assembly factor COX16)
- CPT2 (carnitine palmitoyltransferase 2)
- DNM1L (dynamin 1L)
- ELFN1 (extracellular leucine rich repeat and fibronectin type III domain containing 1)
- ETHE1 (ETHE1 persulfide dioxygenase)
- FDXR (ferredoxin reductase)
- GCDH (glutaryl-CoA dehydrogenase)
- HADH (hydroxyacyl-CoA dehydrogenase)
- HADHA (hydroxyacyl-CoA dehydrogenase trifunctional multienzyme complex subunit alpha)
- IVD (isovaleryl-CoA dehydrogenase)
- LDB3 (LIM domain binding 3)
- LMBRD1 (LMBR1 domain containing 1)
- LYRM7 (LYR motif containing 7)
- MBTPS1 (membrane bound transcription factor peptidase, site 1)
- MCCC1 (methylcrotonyl-CoA carboxylase subunit 1)
- MCEE (methylmalonyl-CoA epimerase)
- MMAB (metabolism of cobalamin associated B)
- MMACHC (metabolism of cobalamin associated C)
- NADK2 (NAD kinase 2, mitochondrial)
- OBSCN (obscurin, cytoskeletal calmodulin and titin-interacting RhoGEF)
- PGM2L1 (phosphoglucomutase 2 like 1)
- PPFIA3 (PPFI scaffold protein A3)
- SLC25A20 (solute carrier family 25 member 20)
- SLC52A1 (solute carrier family 52 member 1)
- TANGO2 (transport and golgi organization 2 homolog)
